negative regulation of division septum assembly
Schizosaccharomyces pombe, Gene Ontology annotations

Any process that decreases the frequency, rate or extent of division septum formation. division septum formation is he assembly and arrangement of a septum that spans the plasma membrane interface between progeny cells following cytokinesis.

Identifier: GO:0010974
Synonyms: negative regulation of division septum formation
Parent terms: is a regulation of division septum assembly; is a negative regulation of cell septum assembly
Regulates: negatively regulates division septum assembly
Child terms with annotated genes: negative regulation of mitotic division septum assembly (1)
Aspect: biological process
Evidence codes: IMP mutant phenotype

Genes annotated directly (1):
- cdc16 (two-component GAP Cdc16): involved in, IMP PMID:762020

Further genes annotated to more specific terms (1):
- cdc2 (cyclin-dependent protein kinase Cdk1/Cdc2)
